# CHEK1 (checkpoint kinase 1)

Organism: Homo sapiens
Source: KEA3, ARCHS4.coexp library
Content: genes co-expressed with the kinase across public RNA-seq samples

Co-expressed genes (300):
TIPIN, DIAPH3, NR6A1, DCAF13, TUBA1B, DPPA4, CCT5, BIRC5, DDX18, TUBB, BRCA1, WEE2, DLGAP5, U2SURP, SKA1, KPNB1, SINHCAF, TTF2, ZWILCH, HMGB3, ZNF738, FANCI, CKAP2L, MTHFD1, SERBP1,
RFC4, JARID2, RAD54B, GART, HSPE1, PA2G4, ARHGAP11A, DEPDC1, MSH2, CENPO, DNMT1, RRM2, NANOG, ZNF840P, CCT8, TYMS, MCM5, PARPBP, DEPDC1B, RRM1, CDCA2, RCC2, NOC3L, SALL4, MND1,
WDR12, CDCA7, GEMIN5, PARP1, ZGRF1, PCLAF, FEN1, EXO1, KIF20A, HSPD1, DHFR, VRTN, GMNN, GINS1, SMC3, RFC3, CLSPN, BOD1, PSMA4, CENPK, RSL1D1, SSBP1, ZFP42, PTMA, CENPE,
PRC1, MASTL, PRIM1, DNAJC9, PSIP1, RAD51, NUP37, CDCA5, AURKA, VRK1, MCM7, GTSE1, NCAPG2, SSB, CSE1L, DPPA3P2, TMEM97, DEK, PRPF40A, METAP2, LIN28A, MAD2L1, CCNB2, POLR3G, SPC24,
ASPM, CENPU, TFAM, RFC2, L1TD1, DDX21, KNOP1, CDC7, CDCA7L, NDC1, UHRF1, KPNA7, GINS2, SNRPD3, HPF1, MCM10, CPSF2, CDK7, MCM8, DDIAS, KIF2C, HNRNPA1, MIS18A, ZWINT, XPO1,
NUDCD1, ACTL8, MCM4, HMGB1, HAUS1, OIP5, ESCO2, CRIPTO, SGO2, RFC5, USP1, CIP2A, SGO1, GMPS, TPX2, CKS2, SKP2, SMC2, ZNF215, LIN28B, RAD51AP1, SNRPF, PLK4, CFAP58, SPDL1,
CDC45, SLC7A3, POLE2, HDAC2, SASS6, DPPA5, XRCC5, H2AZ1, HELLS, DSN1, BARD1, NUP155, SNRPD1, BTG4, SET, HNRNPA2B1, GJC1, CENPH, BRCA2, KIF20B, FBXO5, CDK1, SSRP1, UBE2T, POLQ,
RAD54L, SLC16A1, NASP, RAN, IGF2BP3, KIF14, SYNCRIP, NUP107, TCP1, UNG, MCM3, ORC1, STIL, HJURP, ABCE1, SUPT16H, NPM1, OTX2, CDC25A, NCAPG, OOEP, KIF23, ATAD2, SHCBP1, KIF11,
TTK, HSP90AB1, IGF2BP1, PTTG1, RNASEH2A, SPAG5, SEPHS1, CKS1B, NLN, BCL2L10, MMS22L, DSCC1, CCNB1, TICRR, HMMR, NLRP9, RUMY2, ECT2, ATAD5, EIF4A3P1, NOLC1, SUV39H2, DBF4, ILF2, BUB1B,
MELK, PSMA2, VASH2, MSH6, EEF1E1, EXOSC9, G3BP1, NUP43, KIF18A, KIF4A, LARS1, DTL, PCNA, MYBL2, DNA2, ABHD12B, DNMT3B, GINS4, NCAPH, NDC80, NAP1L1, SMARCC1, MCM6, AUNIP, E2F8,
QSER1, HMGB2, CDC6, EXOSC8, CNMD, BUB1, DPPA3, GDF9, TRIM71, OOSP2, TUBB8P7, WDR76, CHAF1A, RMI2, CDCA8, SRSF10, CCT2, GGCT, CBX2, CENPN, CBX3, NUSAP1, SKA3, USP44, LDHB,
EBLN1, CTPS1, CCDC138, SMC4, FANCD2, SF3A3, IPO5, CCNA2, TMPO, CCT4, BLM, NUF2, NAE1, CENPW, RUMY1, PAICS, TRIM77, WDHD1, CCT6A, HNRNPD, TERF1, ERCC6L, SUMO2, SAE1, TIMELESS
